Set: intermediate stratum of r4BL
Species: Mus musculus
Database: Enrichr library Allen Brain Atlas
Set type: genes expressed above or below the brain average in a brain structure
Resource: http://www.brain-map.org/

Up-regulated or higher (301):
Abcc2, Acadm, Acoxl, Adamdec1, Adamts14, Adamtsl5, Agmat, Alkbh4, Allc, Anln, Ano4, Ap1g2, Aqp9, Armcx6, Atad2b, Atg2a, Atic, Atp5pf, Atp7b, Atp8b1, Atpsckmt, Batf, Bcl2l13, Bcl6b, Bcl7b,
Blmh, C10ORF88, C14ORF80, C16ORF86, C1ORF233, C1ql4, Ca1, Casp14, Casp8, Cast, Ccr3, Cd200r1, Cd48, Cdcp2, Cdkn2d, Cdv3, Cetn2, Cgnl1, Chd9, Chpf, Chrna1, Cidea, Cisd2, Clec4a2, Clic6,
Col14a1, Coq7, Crbn, Crygs, Dbh, Dbx1, Ddx59, Diaph3, Dipk1a, Dmp1, Dnai7, Dnajc1, Dnajc3, Dtd1, E4f1, Eif5a2, Emilin2, Emilin3, Enpp6, Entpd3, Eral1, Erich1, Esyt1, Evpl, Exoc2,
Fanca, Fancm, Fes, Fgd6, Fhdc1, Fkbp11, Flt4, Fnta, Fst, Gabrp, Ganc, Gcsh, Gdap2, Gem, Gfra4, Gfus, Gga3, Ghrh, Gins4, Gja3, Gjb1, Glra4, Glrx3, Gpsm3, Grhpr,
Gsdmd, Gsdme, Gstm3, Gucy2c, Hao1, Hck, Helq, Hexd, Hhatl, Hmg20b, Hmox1, Hoxb4, Hpn, Hsd17b2, Hsf2bp, Hspb2, Iars2, Icam4, Ift122, Il22ra1, Il4, Insl6, Kat2b, Kcna10, Kcnh6,
Kcnj1, Kcnj14, Kcnk9, Kcnq4, Kctd15, Kdm2b, KIAA1614, Kif12, Klf1, Klhl24, Krt16, Ldhc, Letmd1, Liph, Lmo1, Lrba, Lrfn3, Lrrc27, Lrrc69, Lrriq4, Lsm5, Macrod1, Mat1a, Mettl14, Mfsd6l,
Mipol1, Mitd1, Mkrn2, Mmp9, Mmrn2, Mnat1, Mrap2, Mrgprf, Mrpl12, Mrpl19, Mrpl47, Pip, Mtap, Mto1, Naf1, Nat1, Nbas, Ndufab1, Nek5, Neurod4, Nif3l1, Ninj2, Nkrf, Nox1, Nudt7,
Ocm, Or4b1, Or51i1, P2ry2, Pals1, Pask, Pcolce2, Pcyt1b, Pex14, Pfn3, Pgghg, Pglyrp2, Pgm3, Pgr, Phospho1, Phospho2, Pigz, Pld1, Plg, Plxna3, Rpa2, Polr3g, Popdc3, Ppih, Ppip5k2,
Ppl, Pram1, Prmt3, Prrt4, Prss42, Ptcd2, Pmp22, Tns1, Pycr3, Rab7b, Rab8a, Reg3a, Rel, Retsat, Rfk, Rida, Rinl, Rnaseh2a, Rnaseh2c, Rnd3, Rnf128, Rraga, Rtn2, S100b, Samd11,
Samd3, Sap30l, Sardh, Sdr39u1, Spp1, Sgpp2, Siah3, Skp2, Slc35a3, Slc36a4, Slc39a14, Slc45a3, Slc4a9, Slc9a8, Smurf1, Snx8, Spaca3, Spdya, Spsb2, Stambpl1, Stat2, Steap4, Stk31, Stk32a, Styxl1,
Surf2, Sv2c, Syt15, TAS2R60, Tbc1d2b, Tcf15, Tcirg1, Tgfb1i1, Thrsp, Tmem207, Tmem38b, Tmem62, Tmem87a, Tmigd1, Tmprss12, Tonsl, Topbp1, Tpd52l1, TPD52L3, Trim7, Trip4, Trmt11, Tsfm, Ttbk2, Ttc23l,
Ttc9c, Ttf2, Ttll9, Ttn, Tubb4a, Ubd, Ube2q2, Ublcp1, Ufc1, Ufsp2, Unc119, Upf2, Usp25, Usp39, Usp44, Usp50, Vgll2, Vipr2, Wee2, Ypel5, Zbtb41, Zdhhc19, Zfand2a, Zfp423, ZNF169,
ZNF420

Down-regulated or lower (300):
Pcsk4, Rcn1, Mertk, Unk, Noc4l, LOC102288414, Tmem91, Prr14, Cnn2, Slc36a2, Kmt5b, Irf5, Grk3, Mki67, Mpzl1, Or1q1, C17ORF104, CYP3A7, Hif3a, C8ORF76, Fer1l5, Cnot8, DEFB116, Pcdhga11, Lims2,
Susd5, Slc16a11, Slc9a3, Pdx1, Itm2c, Mmd, Tmem114, Zbtb37, Fkbp10, Kcng3, Rnf215, Nmu, Safb, Dcaf7, Adsl, Nlrc4, Dcaf12l2, St14, Arl13a, Col8a2, Efna2, Adap2, Terb1, Kat2a, Ccdc82,
Sh2d1a, Cnfn, Itga11, Zic4, Snrnp40, Sema4c, Pcdhga10, Dipk1c, Ndp, Wt1, Kdm6a, Ccnc, Mtrf1l, Or4k2, Sap130, Lamp3, Slc13a2, Dntt, Slc39a8, Dlk2, Fzd3, Pdgfc, Arl4a, Slc46a2, Zfp865,
Polq, Hacl2, Ticam1, Pcdhga8, Rasl11a, Cxcl10, Osr2, Rhbg, Fam110d, Nlgn3, Or10j5, Pcdha10, Glg1, Trpc7, Gpa33, Cyld, Mfge8, Cldn19, Ppp1r16a, Lpar5, Tnfrsf18, Bsx, Hes1, Snx33, Marchf4,
E2f2, Slc22a16, Fancl, Grb7, Efcab9, Rad51c, Plekhg6, Hpcal4, Mro, Adamts20, Armc10, Cpsf7, Ddx6, Sh3bp2, Foxg1, Rs1, Npas2, Alox12b, Mrpl14, Ap1s3, Frmd6, Piwil4, Atf5, Kl, CYP21A2,
Hps1, Fap, Nsmce4a, Prex2, KIAA2022, Nfkbil1, Reg3g, Ccdc63, Ripor2, Ajap1, P2ry6, Kri1, Gpr146, Sh2d6, C16ORF96, H2ac15, Sgip1, Crhr2, Zfp551, Pum2, Pgk2, Fshr, Vwde, Pcdha11, Elf1,
Spam1, Lrrc8b, Chchd4, C1ORF95, Sbf2, Cyria, Drd1, Sergef, ZNF7, Ffar2, Dlx6, Klf5, Rab21, As3mt, Adamtsl1, Csf1r, Myh13, Cxcr1, Grik5, Aqp2, Rnf169, Tub, Zbtb44, Amt, Amn1,
Gkn2, Pdilt, Sp4, Astn1, Cntnap3, Gpr35, Atp7a, Troap, Tac1, Ilk, Alas2, Gata5, Ifitm3, Gprasp3, Disp3, Nr3c1, Dnajb13, Arglu1, Tmprss11e, Pdlim5, Npff, Smpd3, Xbp1, Psme1, B4galt4,
Cstf3, Or6b1, Iyd, L3mbtl3, Opn4, Mov10, Ppwd1, Cd300lb, Rc3h1, E2f5, Arpc1b, Pate2, Mgst2, Il17re, Alg3, Cpne2, Arid5a, Sphk2, Cxadr, Cpsf4, Sdc3, Tmem47, Sec61a1, Tigd5, Paqr6,
C8g, Rbm44, Kcnf1, C1qtnf3, Sipa1l1, Slc1a3, Ncoa5, Six5, Kptn, Nccrp1, Cybb, Gnb4, Slc5a12, Smarca1, Gldc, Gpr20, Fyn, Bmp2, Reln, Slc22a6, Cpne7, Samd5, Osgep, Hs1bp3, Camk2a,
Rfx6, KIF4A, Uchl5, Pla2g4f, Rflnb, Pcdhgc3, Fgf13, Syt16, Fmn1, Lmtk3, Serp2, C4ORF47, Pdzrn3, Mbd2, Ahctf1, Arl15, Rasal3, Rgs9bp, C2ORF49, Ap3d1, Klf4, Itgal, Cebpa, Tns3, OR5J2,
Bmp2k, Dbx2, Calb1, Rtp2, MRGPRX4, Rnh1, Cacna1g, Man1c1, Dlx4, Pdzrn4, Unc5c, Brd2, Hc, Foxj2, Unc5d, C1QTNF9B, Prrg3, Grtp1, Gbx1, Glce, Pknox2, Lrrc38, C9ORF117, Marveld1, Nsl1
